Compound: levonordefrin
Species: Homo sapiens
Database: DSigDB
Evidence: ChEMBL activity

Targets (6):
- RECQL (RecQ like helicase): Potency 1778.3 nM
- KDM4E (lysine demethylase 4E): Potency 4466.8 nM
- EHMT2 (euchromatic histone lysine methyltransferase 2): Potency 1584.9 nM
- HSD17B10 (hydroxysteroid 17-beta dehydrogenase 10): Potency 100.0 nM
- HIF1A (hypoxia inducible factor 1 subunit alpha): Potency 501.2 nM; Potency 3162.3 nM
- ALOX15 (arachidonate 15-lipoxygenase): Potency 3162.3 nM
